PD229910
Homo sapiens, Probes & Drugs

Targets (8):
- ALDH1A1 (aldehyde dehydrogenase 1 family member A1): biochemical pActivity 4.65
- AMPC: biochemical pActivity 4.9
- FBXO3 (F-box protein 3): biochemical pActivity 4.65
- FFP: biochemical pActivity 4.15
- GAA (alpha glucosidase): biochemical pActivity 4.75
- KDM4E (lysine demethylase 4E): biochemical pActivity 5.5
- MAPT (microtubule associated protein tau): biochemical pActivity 4.75
- RORC (RAR related orphan receptor C): biochemical pActivity 4.72
